Compounds and their targets, Probes & Drugs
Organism: Homo sapiens

PD228051: HTR6 (cellular pActivity 6.06)
PD229540: HTR6 (cellular pActivity 6.07)
PD233478: HTR6 (cellular pActivity 6.07)
PD229170: HTR6 (cellular pActivity 6.09)
PD231080: HTR6 (cellular pActivity 6.09)
PD228580: HTR6 (cellular pActivity 6.1)
PD230795: HTR6 (cellular pActivity 6.12)
PD181864: HTR6 (cellular pActivity 6.13)
PD230130: HTR6 (cellular pActivity 6.17)
PD230775: HTR6 (cellular pActivity 6.18); HRH1 (cellular pActivity 7.18)
PD182231: HTR6 (cellular pActivity 6.19)
PD229742: HTR6 (cellular pActivity 6.22)
PD231507: HTR6 (cellular pActivity 6.23)
PD233695: HTR6 (cellular pActivity 6.23)
PD226451: HTR6 (cellular pActivity 6.24)
PD227125: HTR6 (cellular pActivity 6.24)
PD231659: HTR6 (cellular pActivity 6.24)
PD226926: HTR6 (cellular pActivity 6.27)
PD233534: HTR6 (cellular pActivity 6.27)
WAY-215718: HTR6 (cellular pActivity 6.32)
PD230395: HTR6 (cellular pActivity 6.32)
PD229548: HTR6 (cellular pActivity 6.33)
PD133698: HTR6 (cellular pActivity 6.52)
PD180441: HTR6 (cellular pActivity 6.52)
PD233297: HTR6 (cellular pActivity 6.52)
PD186818: HTR6 (cellular pActivity 6.54)
PD228253: HTR6 (cellular pActivity 6.55)
PD169028: HTR6 (cellular pActivity 6.59); MAOB (covalent)
PD226405: HTR6 (cellular pActivity 6.61)
PD186810: HTR6 (cellular pActivity 6.64)
PD226038: HTR6 (cellular pActivity 6.82)
PD229707: HTR6 (cellular pActivity 6.82)
PD169033: HTR6 (cellular pActivity 6.86); MAOB (covalent)
PD181889: HTR6 (cellular pActivity 6.87)
PD169024: HTR6 (cellular pActivity 7.0); MAOB (covalent)
PD181039: HTR6 (cellular pActivity 7.04)
PD179638: HTR6 (cellular pActivity 7.05)
PD181737: HTR6 (cellular pActivity 7.07)
PD169025: HTR6 (cellular pActivity 7.11); MAOB (covalent)
PD187565: HTR6 (cellular pActivity 7.16)
